GO term: regulation of postsynaptic density assembly
Species: Xenopus tropicalis
Database: Gene Ontology annotations
Description: Any process that modulates the frequency, rate or extent of postsynaptic density assembly, the aggregation, arrangement and bonding together of a set of components to form a postsynaptic density.
Identifier: GO:0099151
Parent terms: is a regulation of postsynaptic specialization assembly; is a regulation of excitatory synapse assembly; is a regulation of postsynaptic density organization
Regulates: regulates postsynaptic density assembly
Aspect: biological process
Evidence codes: IBA biological aspect of ancestor

Genes annotated directly (2):
- caskin1 (CASK interacting protein 1): involved in, IBA
- lrrc4b (leucine rich repeat containing 4B): involved in, IBA
